MITF
Homo sapiens, Enrichr library Transcription Factor PPIs

Set type: proteins that physically interact with the named protein or belong to its complex

Genes (42):
APP CDK2 CREB1 CREBBP CTNNB1 DCT EBP ELAVL1 EP300 EPAS1 FOS GSK3A GSK3B HDAC7 HINT1 HK3 LEF1 MAPK1 MAPK14 MAPK3 MARK3 OTX2 PATZ1 PAX3 PAX6
PIAS1 PIAS2 PIAS3 POU5F1 PRKACB PSMD14 RPS6KA1 SOX10 SPI1 STUB1 SUMO1 SUMO2 TFE3 TFEB TFEC TYR UBE2I
